Organism: Mus musculus
Source: PathWhiz, Enrichment Map gene sets
Note: members projected from human orthologs

Genes (25):
- Oprm1 (opioid receptor, mu 1)
- Chrnb2 (cholinergic receptor nicotinic beta 2 subunit)
- Pcsk2 (proprotein convertase subtilisin/kexin type 2)
- Scn1b (sodium channel, voltage-gated, type I, beta)
- Atp1b3 (ATPase, Na+/K+ transporting, beta 3 polypeptide)
- Atp1a2 (ATPase, Na+/K+ transporting, alpha 2 polypeptide)
- Cacna2d2 (calcium channel, voltage-dependent, alpha 2/delta subunit 2)
- Cacnb1 (calcium channel, voltage-dependent, beta 1 subunit)
- Chrna4 (cholinergic receptor, nicotinic, alpha polypeptide 4)
- Grin2a (glutamate receptor, ionotropic, NMDA2A (epsilon 1))
- Htr1a (5-hydroxytryptamine (serotonin) receptor 1A)
- Atp1a1 (ATPase, Na+/K+ transporting, alpha 1 polypeptide)
- Atp1b2 (ATPase, Na+/K+ transporting, beta 2 polypeptide)
- Scn10a (sodium channel, voltage-gated, type X, alpha)
- Adra1a (adrenergic receptor, alpha 1a)
- Slc6a2 (solute carrier family 6 (neurotransmitter transporter, noradrenalin), member 2)
- Drd1 (dopamine receptor D1)
- Grin1 (glutamate receptor, ionotropic, NMDA1 (zeta 1))
- Slc6a3 (solute carrier family 6 (neurotransmitter transporter, dopamine), member 3)
- Atp1a3 (ATPase, Na+/K+ transporting, alpha 3 polypeptide)
- Atp1b1 (ATPase, Na+/K+ transporting, beta 1 polypeptide)
- Cacna1a (calcium channel, voltage-dependent, P/Q type, alpha 1A subunit)
- Pomc (pro-opiomelanocortin-alpha)
- Kcnd2 (potassium voltage-gated channel, Shal-related family, member 2)
- Slc6a4 (solute carrier family 6 (neurotransmitter transporter, serotonin), member 4)

Pathway: Procaine Action Pathway
Identifier: PW000408
